Organism: Mus musculus
Source: DoRothEA, low-confidence levels D and E
Confidence scale: A (highest, curated) to E (lowest, predicted from motifs or co-expression)

Confidence E, positive mode of regulation (45):
Actrt2, Actrt3, Adad1, Adam30, Akap4, Banf2, Bod1, Bpifa3, Ccdc185, Ccdc33, Ccdc42, Ccdc70, Ccdc87, Ccer1, Ccin, Dnajc30, Erich3, Fscb, Garin3, Ggact, Gk2, Hdgfl1, Hmgb4, Kif2b, Lypd4,
Odf1, Pcyt1b, Pdha2, Pgk2, Prr30, Shd, Spata16, Spem2, Spmip9, Tbc1d19, Tcp11, Tex35, Tex44, Tex55, Tnp1, Ttll2, Ubqln3, Znrf4, Zpbp, Zswim5

Transcription factor: Sox30 (SRY (sex determining region Y)-box 30)
